PMC9582692-CAM4-11-3886-s004.doc-1-Up-regulation
Homo sapiens, Enrichr library Rummagene signatures

Study: PMC9582692
Set type: gene sets mined from supplementary tables of open-access papers
Resource: https://rummagene.com/

Labelled up (197):
PIK3R3 SLC25A10 MTHFD2 RFC3 BRD3 TRIM14 PPIC TTK CDKN3 RNF10 BOLL PDCD2L DMRT1 CEMIP MCM3 MED10 DTL HES2 SPAG4 PSMC5 APEX1 ACTR1A NAGA ESR1 DHFR
NAGPA PSMF1 NCF2 SLC30A9 PAGR1 TMEM147 ZNF668 CCDC137 MAP4K1 IFI44L REC8 NCAPD2 TUBG1 FAF2 CLDN4 NAT10 GZF1 STIMATE SNRPB LIN37 BDH1 ECE2 SLX9 RELA CPN2
STK4 IL11 AGRN GSDMD CASP6 TFG MATCAP2 SQOR PPP1R10 NT5M AOC1 TEX30 PHTF2 RNF149 SMIM10L1 SLC20A1 AURKB UBE2I CASP3 STK25 CEP55 NSFL1C PSPH HMOX2 TXN
DCAF7 CASK SLC26A1 IFIT2 VCP DENND1C PLXNC1 QPRT MARK2 EFNA3 SFN FBRSL1 STX6 CORO1B ACOT13 GYG1 SMOX ASCL1 CAD PDCD10 UBE2O SLC27A2 RPP25 MRPL37 LCORL
ELMO2 HACL2 CENPF TOMM40 NCBP2L EWSR1 TGFB3 HOXB9 CENPS FDXR GLIS2 AZIN2 CDC34 NCBP2 SOD1 DHFR2 RRM1 MAD2L1 NDUFB6 CDK5 TH ATG9B BCKDK SKIC2 PNPLA6
PPP1R9B OMA1 GBP3 SPAST EEF1D RLN1 DDX23 DOC2A METTL2B MX2 RAD1 DPM1 IGSF3 BAG1 CCZ1B CDK9 CENPS-CORT ARID1A CCL5 TMEM102 ILF3 FBXL16 NEK4 PSEN2 LSM7
FUS CDK5R1 GALK1 SEH1L SCO2 AIFM1 TRAM1 TIMM23B ATP5MC1 BCOR SCLY SKIL FANCL INTS1 CTTN RNPS1 NETO2 SQLE GBP2 FZD2 RASSF7 GBP1 DCAF6 STAP1 TIMM17B
METTL2A TMSB10 LGALS8 IFNB1 BCAR1 SLC16A6 GDF15 PACS1 AREL1 PSMD11 RLN2 MUC1 TIMM23 UBE2V2 SRGAP2 CCZ1 RUBCN MX1 ZWINT TOR3A RAC2 LARS2
